Organism: Homo sapiens
Source: MSigDB 2026.2.Hs, GO biological process

Members (30):
NDEL1, EFHC1, LHX6, LAMB1, ADAT3, FGF13, RTN4, PEX13, ADGRG1, DAB2IP, ROBO1, SRGAP2, PAFAH1B1, SOCS7, COL3A1, SUN1, DISC1, P2RY12, ZMIZ1, SUN2, RELN, SLIT2, LRP8, HTR6, SRGAP2C,
ADAT2, DAB1, MBOAT7, CDK5R1, DIXDC1

Set: GOBP_CEREBRAL_CORTEX_CELL_MIGRATION
cerebral cortex cell migration
Exact source: GO:0021795
